Organism: Homo sapiens
Source: ChEA3 tissue library, innate immunity
Content: genes co-expressed with the factor in samples of this tissue

Co-expressed genes (300):
WAPL, SETX, RNF169, MAP3K1, NRIP1, ZNF736, AL109923.1, NIN, VPS54, ITCH, PLCL2, BIRC6, ELF1, RP11-225N10.3, USP25, IQGAP2, VPS13C, ACAP2, DICER1, LNPEP, MORC3, DMXL1, NOTCH2, CEP350, POLK,
ATP11B, ATR, KDM5A, DNAJC13, HIPK3, SP3, ARFGEF2, WASHC4, IQGAP1, UTRN, ZNF484, MON2, TMX2P1, AQR, NUFIP2, DOCK2, NBPF10, USP24, PLCG2, DOCK11, NCOA3, AC092881.1, TRAPPC8, MBNL1, OTULIN,
FRYL, ZNF800, TRIP12, UBR2, BNIP2, MED23, TRPS1, H2AC20, SRFBP1, MOB1A, MAN1A1, TM9SF2, ITPR2, BZW1P2, USP15, CEP192, PIBF1, SMG1P3, RAPGEF6, SLK, RP11-463D19.2, BTAF1, ASB7, NRSN1, ZNF17,
ARK2N, PRDX3P1, ZBTB33, H2BC18, INO80, VCPIP1, OSBPL8, TEP1, FMN1, ZNF845, APLF, UHMK1, PTBP3, DISC1, RICTOR, ZNF124, ZNF852, AC002543.2, PLEKHA2, ATL3, DENND4A, RP11-445J14.1, RP11-177N22.2, SMG1P1, MAN2A1,
TAS2R13, HECTD1, WDR7, TRAPPC11, TASOR2, RASA2, DENND4C, BACH1, SKIC3, TMF1, PHACTR2, AP3B1, SCAF11, TSNAX-DISC1, SPTY2D1, PIKFYVE, MED13L, RELCH, COPB1, INVS, LTN1, SNX18, PBRM1, MAGT1, H2AC21,
SFT2D2, ATP11C, RP11-270F18.2, ANO6, DNM1P47, RP11-613F22.6, CR1, USO1, RELL1, AL356053.1, SNX13, RPS6KA3, HIF1A, LRRC37A15P, RP11-34E5.4, ERAP1, RIC1, RP11-449H3.3, MTMR6, GJA1P1, INO80D, AKAP13, ATF6, LPGAT1, AC090094.1,
ERCC6L2, MBNL3, U51561.1, EFR3A, ZNF551, SAMHD1, TACC1, RP11-632K20.7, UGGT1, ZEB2, ZNF808, ATAD2B, ZNF543, CNOT1, VTI1A, MAP3K5, XRN2, RP11-506H20.2, CNOT6L, PRKCB, USP32, ZNF100, CLCN5, WDR74, ZXDA,
FBXL3, NPM1P26, MCM9, ATE1, CRYBG3, CDC14A, EXOC8, ZNF782, RP11-17E4.1, AFF1, ZFYVE26, ASCC3, TMX1, PPP6R3, H4C5, PIK3CG, GPR79P, ATP10D, H4C8, BLTP3B, QTRT2, RP11-56B16.1, AHR, EFCAB14, ZNF354B,
GNL3L, RP11-575G13.2, TBC1D1, HMGB1P14, ZNF256, AHNAK, CCNL1, PTPRC, MBNL2, RP11-543P15.1, SPCS3, SOS2, RP11-192M23.1, ENTPD7, IDE, H2BC4, APPL1, FBXO33, CHUK, TDRD6, PRPF40A, SPRTN, H2AC8, CD2AP, MBOAT1,
TLR1, FAM217A, ZDHHC20, DDI2, HSPE1P18, JAK2, AC084219.2, CTC-250P20.1, TRAPPC10, EIF4HP1, RP11-173A8.2, ATM, SEL1L, SPOPL, ULK4, ZNF699, MSL2, PPIP5K2, ZNF407, TRAM1, EEF1A1P32, RP2, PIK3C2A, ECPAS, IKZF1,
CEP295NL, THUMPD1, TLDC2, ATP7A, SCYL2, NUP98, JMJD1C, GAPVD1, FRRS1, FAM13B, SHOC2, SLFN11, AMD1, GABPA, NSFP1, UEVLD, DHX8, UFL1, NCOA2, XRN1, FBXO38, MFAP3, GFM1, PLLP, TTC21B,
ZBTB34, MTOR, DMXL2, LPP, STYX, SLC30A6, RP11-165N19.2, ASXL2, GALNT3, SLC8A1, MTR, CPED1, NEK7, PIK3R4, MED13, CDKAL1, PLXNC1, MYCBP2, CHM, JAK1, LY75-CD302, DHX29, EFCAB13, CLINT1, NBPF14

Transcription factor: ZNF805 (zinc finger protein 805)
